Organism: Homo sapiens
Source: Harmonizome dataset GO Biological Process Annotations 2023
Set type: biological process
Association: gene-biological process associations from curated gene annotations
Measurement: association by literature curation

Genes (7):
- CDH2 (cadherin 2)
- DLL1 (delta like canonical Notch ligand 1)
- BMP6 (bone morphogenetic protein 6)
- PAX6 (paired box 6)
- CDK6 (cyclin dependent kinase 6)
- BMP5 (bone morphogenetic protein 5)
- BMP4 (bone morphogenetic protein 4)

Gene set: glandular epithelial cell development
The process whose specific outcome is the progression of a glandular epithelial cell over time, from its formation to the mature structure. A glandular epithelial cell is a columnar/cuboidal epithelial cell is a cell found in a two dimensional sheet with a free surface exposed to the lumen of a gland. (Gene Ontology, GO_0002068)
Link: http://amigo.geneontology.org/amigo/term/GO_0002068
